Disease: Warburg micro syndrome 1
Species: Drosophila melanogaster
Database: Alliance of Genome Resources disease annotations
Description: A Warburg micro syndrome characterized by microcephaly, microphthalmia, microcornea, congenital cataracts, optic atrophy, cortical dysplasia, in particular corpus callosum hypoplasia, severely impaired intellectual development, spastic diplegia, and hypogonadism that has material basis in autosomal recessive inheritance of homozygous or compound heterozygous mutation in the RAB3GAP1 gene on chromosome 2q21.
Identifier: DOID:0110716
Synonyms: Micro Syndrome 1; WARBM1
Parent terms: is a Warburg micro syndrome
Evidence codes: IEA electronic annotation

Associated genes (1):
- Rab3GAP1 (RAB3 GTPase activating protein subunit 1): implicated via orthology, IEA based on RAB3GAP1 (Hsa)
